Transcription factor: RFX1 (Rfx1p)
Species: Saccharomyces cerevisiae
Database: TFLink, small-scale evidence

Targets (5):
- CYC1 (cytochrome c isoform 1): array technology/partial DNA sequence identification by hybridization,tag visualisation by enzyme assay [Yeastract]; PMID 24170807, 9741624, 16880382
- HUG1 (Hug1p): array technology/partial DNA sequence identification by hybridization,northern blot [Yeastract]; PMID 16107689, 20385592, 10490641, 24170807
- RNR2 (ribonucleotide-diphosphate reductase subunit RNR2): array technology/partial DNA sequence identification by hybridization,chromatin immunoprecipitation array,chromatin immunoprecipitation assay,northern blot,tag visualisation by enzyme assay,tag visualisation by fluorescence [Yeastract]; PMID 9741624, 12172964, 20385592, 16709784, 24170807, 16835445
- RNR3 (ribonucleotide-diphosphate reductase subunit RNR3): array technology/partial DNA sequence identification by hybridization,chromatin immunoprecipitation array,chromatin immunoprecipitation assay,northern blot,tag visualisation by enzyme assay [Yeastract]; PMID 16107689, 12399584, 9741624, 15343339, 20385592, 16880382 and 3 more
- RNR4 (ribonucleotide-diphosphate reductase subunit RNR4): array technology/partial DNA sequence identification by hybridization,chromatin immunoprecipitation array,chromatin immunoprecipitation assay,tag visualisation by enzyme assay [Yeastract]; PMID 12399584, 9741624, 15343339, 20385592, 16709784, 24170807 and 2 more
